GO term: carnitine shuttle
Species: Gallus gallus
Database: Gene Ontology annotations
Description: The transfer of acyl groups to and from acyl-CoA molecules to form O-acylcarnitine, which can exchange across the mitochondrial inner membrane with unacylated carnitine.
Identifier: GO:0006853
Parent terms: is a long-chain fatty acid transport; is a intracellular lipid transport; is a fatty acid transmembrane transport; is a mitochondrial transmembrane transport
Aspect: biological process
Evidence codes: IEA electronic annotation

Genes annotated directly (2):
- CPT2 (carnitine palmitoyltransferase 2): involved in, IEA
- SLC25A20 (solute carrier family 25 member 20): involved in, IEA
